Gene set: Heterotaxy
Species: Homo sapiens
Database: Harmonizome dataset ClinVar Gene-Phenotype Associations 2025
Link: https://www.ncbi.nlm.nih.gov/medgen/C0950123
Set type: phenotype
Association: gene-phenotype associations by crowd-sourced curation
Measurement: genetic association by literature curation

Genes (12):
ACVR2B, CCDC39, CERS1, CFAP53, CFC1, DNAAF11, DNAH5, MMP21, MNS1, NODAL, PKD1L1, ZIC3
